Gene set: vasculature development
Species: Homo sapiens
Database: Harmonizome dataset GO Biological Process Annotations 2015
Description: The process whose specific outcome is the progression of the vasculature over time, from its formation to the mature structure. The vasculature is an interconnected tubular multi-tissue structure that contains fluid that is actively transported around the organism. (Gene Ontology, GO_0001944)
Link: http://amigo.geneontology.org/amigo/term/GO:0001944
Set type: biological process

Genes (30):
- FOXF1 (forkhead box F1)
- HES1 (hes family bHLH transcription factor 1)
- ID1 (inhibitor of DNA binding 1)
- ANGPT2 (angiopoietin 2)
- B9D1 (B9 domain containing 1)
- STRA6 (signaling receptor and transporter of retinol STRA6)
- HIF1A (hypoxia inducible factor 1 subunit alpha)
- SOX18 (SRY-box transcription factor 18)
- ACVRL1 (activin A receptor like type 1)
- IFT88 (intraflagellar transport 88)
- ANGPT1 (angiopoietin 1)
- FLT4 (fms related receptor tyrosine kinase 4)
- PDGFRB (platelet derived growth factor receptor beta)
- ACVR2B (activin A receptor type 2B)
- IGF1 (insulin like growth factor 1)
- OSR1 (odd-skipped related transcription factor 1)
- BMPR2 (bone morphogenetic protein receptor type 2)
- NODAL (nodal growth differentiation factor)
- ERRFI1 (ERBB receptor feedback inhibitor 1)
- ZFAND5 (zinc finger AN1-type containing 5)
- STK11 (serine/threonine kinase 11)
- LIF (LIF interleukin 6 family cytokine)
- PIK3CA (phosphatidylinositol-4,5-bisphosphate 3-kinase catalytic subunit alpha)
- ROM1 (retinal outer segment membrane protein 1)
- ANP32B (acidic nuclear phosphoprotein 32 family member B)
- FBXW7 (F-box and WD repeat domain containing 7)
- RIC8A (RIC8 guanine nucleotide exchange factor A)
- AQP1 (aquaporin 1 (Colton blood group))
- PDGFRA (platelet derived growth factor receptor alpha)
- TCF21 (transcription factor 21)
